LMO1 (LIM domain only 1) (part 1 of 3)
Homo sapiens, TFLink, small- and large-scale evidence

Targets (8563):
A1BG, AAAS, AACS, AAGAB, AAK1, AAMDC, AAMP, AANAT, AAR2, AARS2, AARSD1, AASDH, AATF, ABCA2, ABCA3, ABCA5, ABCA7, ABCB8, ABCB9, ABCC1, ABCC10, ABCC11, ABCC5, ABCC8, ABCD1,
ABCD4, ABCE1, ABCF1, ABCF2, ABCF3, ABCG4, ABHD10, ABHD11, ABHD12, ABHD13, ABHD14A, ABHD14A-ACY1, ABHD14B, ABHD16A, ABHD17A, ABHD18, ABHD2, ABHD3, ABHD4, ABHD5, ABHD8, ABI1, ABI2, ABL2, ABLIM1,
ABLIM2, ABR, ABRACL, ABRAXAS2, ABT1, ABTB1, ABTB2, ABTB3, ACAA1, ACAA2, ACACA, ACAD10, ACAD11, ACAD8, ACAD9, ACADM, ACADS, ACADSB, ACADVL, ACAP1, ACAP3, ACAT1, ACAT2, ACBD3, ACBD4,
ACBD5, ACBD6, ACBD7, ACD, ACER2, ACER3, ACIN1, ACKR2, ACKR3, ACLY, ACO1, ACO2, ACOT13, ACOT7, ACOT8, ACOX1, ACOX3, ACP1, ACP2, ACP6, ACRV1, ACSF3, ACSL1, ACSL3, ACSL6,
ACSS2, ACTB, ACTG1, ACTL6A, ACTN1, ACTN3, ACTN4, ACTR2, ACTR3, ACTR3B, ACTR3C, ACTR6, ACTR8, ACVR1, ACVR1B, ACVR2B, ACY1, ACY3, ACYP1, ACYP2, ADA2, ADAD2, ADAM10, ADAM15, ADAM22,
ADAM33, ADAMTS1, ADAMTS12, ADAMTS15, ADAMTS17, ADAMTS2, ADAMTSL1, ADAMTSL2, ADAMTSL5, ADAP1, ADAP2, ADAR, ADARB1, ADARB2, ADAT1, ADAT3, ADCK1, ADCK2, ADCK5, ADCY3, ADCY7, ADD1, ADD3, ADGRA2, ADGRB2,
ADGRE1, ADGRE2, ADGRG7, ADH5, ADHFE1, ADI1, ADIPOR1, ADIPOR2, ADISSP, ADK, ADM2, ADNP, ADNP2, ADO, ADORA2A, ADPGK, ADPRHL1, ADPRM, ADPRS, ADRB1, ADRM1, ADSL, ADSS2, ADTRP, AEBP2,
AFAP1, AFAP1L2, AFDN, AFF1, AFF3, AFF4, AFG2A, AFG2B, AFG3L2, AFMID, AGAP1, AGAP2, AGAP3, AGBL2, AGBL3, AGBL5, AGFG1, AGFG2, AGGF1, AGK, AGO1, AGO3, AGO4, AGPAT1, AGPAT2,
AGPAT4, AGPAT5, AGPS, AGRN, AGTRAP, AHCY, AHCYL1, AHCYL2, AHDC1, AHI1, AHNAK, AHSA1, AHSA2P, AHSP, AIDA, AIF1, AIFM1, AIG1, AIRIM, AJUBA, AK2, AK3, AK4, AK6, AK7,
AK9, AKAP1, AKAP10, AKAP13, AKAP17A, AKAP3, AKAP5, AKAP7, AKAP8L, AKAP9, AKIP1, AKIRIN1, AKIRIN2, AKNA, AKNAD1, AKR1A1, AKR7A2, AKT1, AKT1S1, AKT2, AKTIP, ALAD, ALAS1, ALCAM, ALDH16A1,
ALDH18A1, ALDH1A2, ALDH3A2, ALDH3B2, ALDH4A1, ALDH5A1, ALDOA, ALDOC, ALG1, ALG10, ALG10B, ALG11, ALG12, ALG3, ALG5, ALG6, ALG8, ALG9, ALKBH1, ALKBH2, ALKBH3, ALKBH4, ALKBH5, ALKBH6, ALKBH7,
ALKBH8, ALMS1, ALOX5AP, ALOXE3, ALPK1, ALS2, AMACR, AMBRA1, AMD1, AMDHD1, AMDHD2, AMFR, AMIGO1, AMIGO3, AMMECR1, AMOT, AMOTL1, AMPD2, AMPD3, AMZ2, ANAPC1, ANAPC10, ANAPC13, ANAPC15, ANAPC2,
ANAPC4, ANAPC5, ANAPC7, ANGEL1, ANGEL2, ANGPTL4, ANGPTL6, ANK2, ANKFN1, ANKFY1, ANKH, ANKIB1, ANKMY2, ANKRA2, ANKRD10, ANKRD11, ANKRD12, ANKRD13A, ANKRD13B, ANKRD13C, ANKRD13C-DT, ANKRD13D, ANKRD16, ANKRD17, ANKRD24,
ANKRD26, ANKRD28, ANKRD31, ANKRD33B, ANKRD36, ANKRD36B, ANKRD40, ANKRD44, ANKRD46, ANKRD50, ANKRD52, ANKRD54, ANKRD6, ANKRD9, ANKS3, ANKZF1, ANO10, ANO6, ANP32A, ANP32B, ANP32E, ANTKMT, ANTXR2, ANXA1, ANXA11,
ANXA2, ANXA2R, ANXA4, ANXA6, ANXA7, ANXA9, AOAH, AOPEP, AP1B1, AP1G2, AP1M1, AP1S1, AP1S2, AP1S3, AP2A1, AP2A2, AP2B1, AP2S1, AP3B2, AP3D1, AP3M1, AP3M2, AP3S1, AP3S2, AP4B1,
AP4E1, AP5B1, AP5M1, AP5S1, AP5Z1, APAF1, APBA1, APBA2, APBB1, APBB1IP, APBB2, APBB3, APC, APH1A, APH1B, API5, APIP, APLF, APLP1, APLP2, APMAP, APOBEC3C, APOBEC3D, APOBEC3G, APOBR,
APOL2, APOL3, APOLD1, APPL1, APTX, AQP10, AQP7, AQR, ARAF, ARAP1, ARAP2, ARB2A, ARCN1, AREL1, ARF3, ARF5, ARFGAP1, ARFGAP2, ARFGAP3, ARFGEF2, ARFIP1, ARFIP2, ARFRP1, ARGLU1, ARHGAP1,
ARHGAP11B, ARHGAP12, ARHGAP15, ARHGAP17, ARHGAP19, ARHGAP21, ARHGAP22, ARHGAP23, ARHGAP25, ARHGAP26, ARHGAP27, ARHGAP30, ARHGAP31, ARHGAP32, ARHGAP33, ARHGAP4, ARHGAP45, ARHGAP9, ARHGDIA, ARHGDIB, ARHGEF11, ARHGEF17, ARHGEF18, ARHGEF19, ARHGEF2,
ARHGEF26, ARHGEF3, ARHGEF39, ARHGEF4, ARHGEF7, ARHGEF9, ARID1B, ARID3A, ARID3B, ARID4A, ARID5A, ARIH1, ARIH2, ARIH2OS, ARK2N, ARL1, ARL11, ARL13B, ARL14EP, ARL15, ARL16, ARL2BP, ARL4C, ARL4D, ARL5A,
ARL5B, ARL5C, ARL6IP1, ARL6IP5, ARL6IP6, ARL8B, ARMC2, ARMC5, ARMC6, ARMC7, ARMC9, ARMCX6, ARMH1, ARMH3, ARNT, ARNT2, ARPC1A, ARPC2, ARPC3, ARPC4, ARPC4-TTLL3, ARPC5, ARPC5L, ARPP19, ARPP21,
ARRB1, ARRB2, ARRDC1, ARRDC2, ARRDC3, ARRDC4, ARSA, ARSG, ARSK, ARV1, ASB13, ASB3, ASB6, ASB8, ASCC3, ASCL4, ASF1A, ASF1B, ASH1L, ASIC1, ASIC4, ASMTL, ASNS, ASPDH, ASPHD2,
ASPM, ASPSCR1, ASRGL1, ASTE1, ASTN2, ASXL1, ASXL2, ATAD2B, ATAD3A, ATAD5, ATAT1, ATE1, ATF3, ATF5, ATF6, ATF6B, ATF7IP, ATG10, ATG101, ATG12, ATG13, ATG14, ATG16L1, ATG16L2, ATG2A,
ATG3, ATG4A, ATG4D, ATG5, ATG7, ATG9A, ATIC, ATL1, ATL3, ATM, ATMIN, ATN1, ATOSA, ATOSB, ATOX1, ATP11A, ATP11B, ATP13A1, ATP13A2, ATP13A4, ATP1A1, ATP1A3, ATP1B2, ATP1B3, ATP2A1,
ATP2A2, ATP2A3, ATP2B1, ATP2B2, ATP2B4, ATP2C1, ATP5F1A, ATP5F1D, ATP5F1E, ATP5IF1, ATP5MC1, ATP5MC2, ATP5MC3, ATP5MF, ATP5MF-PTCD1, ATP5MG, ATP5MJ, ATP5MK, ATP5PB, ATP5PD, ATP5PO, ATP6AP1, ATP6AP1L, ATP6V0A1, ATP6V0A2,
ATP6V0C, ATP6V0D1, ATP6V0E1, ATP6V1A, ATP6V1B2, ATP6V1C1, ATP6V1D, ATP6V1E1, ATP6V1E2, ATP6V1G1, ATP6V1G2, ATP6V1G2-DDX39B, ATP6V1H, ATP7A, ATP7B, ATP8A1, ATP8B2, ATPAF1, ATPAF2, ATR, ATRIP, ATRN, ATRX, ATXN10, ATXN1L,
ATXN2, ATXN3, ATXN7, ATXN7L1, AUH, AUNIP, AURKA, AURKAIP1, AURKB, AUTS2, AVL9, AVPI1, AXIN1, AZIN1, AZIN2, B2M, B3GALNT2, B3GALT4, B3GALT6, B3GAT1, B3GNT4, B3GNT8, B4GALNT1, B4GALT1, B4GALT3,
B4GALT4, B4GALT5, B4GALT7, B4GAT1, B9D1, B9D2, BAALC, BABAM1, BACH1, BAD, BAG2, BAG3, BAG5, BAHD1, BAIAP2, BAIAP3, BAMBI, BANF1, BANK1, BANP, BAP1, BARD1, BARHL1, BARHL2, BAX,
BAZ1A, BAZ2A, BBC3, BBIP1, BBLN, BBOF1, BBS1, BBS10, BBS2, BBS4, BBS5, BBS7, BBS9, BBX, BCAP29, BCAP31, BCAS2, BCAS3, BCAS4, BCAT2, BCCIP, BCDIN3D, BCKDHA, BCKDHB, BCKDK,
BCL11B, BCL2, BCL2L11, BCL2L12, BCL2L13, BCL3, BCL6, BCL7A, BCL7C, BCLAF1, BCOR, BCORL1, BCR, BCS1L, BDH1, BDP1, BECN1, BEGAIN, BEND3, BEND4, BET1, BET1L, BEX2, BFAR, BHLHE23,
BHLHE40, BICD1, BICDL1, BICDL2, BICRA, BICRAL, BIK, BIN2, BIN3, BIRC2, BIRC3, BIRC5, BIRC6, BKGD, BLCAP, BLM, BLMH, BLOC1S1, BLOC1S2, BLOC1S5, BLOC1S5-TXNDC5, BLTP2, BLTP3A, BLTP3B, BLVRB,
BLZF1, BMERB1, BMF, BMI1, BMP1, BMP2K, BMP4, BMPR1A, BMPR2, BMS1, BNIP1, BNIP2, BNIP3, BNIP3L, BOD1, BOD1L1, BOLA1, BOLA3, BOP1, BORA, BORCS5, BORCS7, BORCS7-ASMT, BORCS8, BPGM,
BPNT1, BPTF, BRAP, BRAT1, BRCA1, BRCA2, BRCC3, BRD1, BRD10, BRD2, BRD4, BRD7, BRD8, BRD9, BRDT, BRF1, BRF2, BRI3, BRI3BP, BRIX1, BRK1, BRME1, BRMS1, BRMS1L, BROX,
BRPF1, BRPF3, BRSK1, BSCL2, BSDC1, BSG, BSN, BSPRY, BST2, BTAF1, BTBD1, BTBD10, BTBD19, BTBD2, BTBD3, BTBD6, BTBD7, BTD, BTF3, BTF3L4, BTG2, BTG3, BTK, BTLA, BTN2A1,
BTN3A1, BTN3A3, BTRC, BUB1, BUB1B, BUB3, BUD23, BUD31, BZW1, BZW2, C11orf21, C11orf24, C11orf68, C11orf71, C11orf91, C11orf96, C11orf98, C12orf43, C12orf57, C12orf60, C12orf76, C14orf119, C14orf93, C15orf40, C15orf62,
C16orf54, C16orf95, C17orf100, C17orf113, C17orf67, C17orf75, C18orf21, C18orf32, C19orf12, C19orf25, C19orf38, C19orf44, C19orf47, C19orf53, C19orf81, C1D, C1GALT1C1, C1orf122, C1orf159, C1orf198, C1orf21, C1orf35, C1orf50, C1orf52, C1orf53,
C1orf74, C1QBP, C1QL1, C1QL4, C1QTNF1, C1QTNF6, C1QTNF7, C2, C21orf58, C21orf91, C22orf23, C22orf39, C22orf46P, C2CD2, C2CD2L, C2orf15, C2orf42, C2orf68, C2orf69, C2orf76, C2orf81, C3AR1, C3orf18, C3orf86P, C4BPB,
C4orf33, C4orf46, C5AR1, C5orf15, C5orf22, C5orf24, C5orf34, C6orf120, C6orf136, C6orf47, C6orf89, C7orf25, C8G, C8orf33, C8orf44, C8orf76, C8orf82, C9, C9orf43, C9orf72, C9orf78, CA13, CA8, CAAP1, CAB39,
CAB39L, CABIN1, CABLES1, CABLES2, CACFD1, CACNA1C, CACNA1D, CACNA1H, CACNA2D2, CACNA2D4, CACNB1, CACNB3, CACTIN, CADM1, CADM2, CADM4, CAGE1, CALCOCO1, CALCOCO2, CALHM1, CALM1, CALM2, CALM3, CALR, CALR3,
CALU, CALY, CAMK1D, CAMK2D, CAMK2G, CAMK2N2, CAMK4, CAMKK2, CAMKV, CAMLG, CAMSAP1, CAMSAP2, CAMSAP3, CAMTA2, CAND1, CANT1, CAPG, CAPN10, CAPN15, CAPN5, CAPN7, CAPNS1, CAPRIN1, CAPRIN2, CAPS2,
CAPZA2, CAPZB, CARD11, CARD19, CARD8, CARHSP1, CARINH, CARM1, CARMIL1, CARMIL2, CARNMT1, CARS1, CARS2, CASP6, CASP7, CASP8, CASP9, CASS4, CASTOR1, CASTOR3P, CASZ1, CAT, CATSPERD, CATSPERG, CBFA2T2,
CBFA2T3, CBFB, CBLB, CBLL1, CBLN3, CBR4, CBX1, CBX2, CBX3, CBX4, CBX5, CBX6, CBX7, CBX8, CBY1, CC2D1A, CC2D1B, CCAR1, CCAR2, CCDC102B, CCDC106, CCDC112, CCDC116, CCDC117, CCDC12,
CCDC121, CCDC122, CCDC124, CCDC125, CCDC126, CCDC127, CCDC13, CCDC134, CCDC136, CCDC137, CCDC14, CCDC142, CCDC146, CCDC15, CCDC150, CCDC157, CCDC159, CCDC163, CCDC167, CCDC171, CCDC181, CCDC183, CCDC186, CCDC191, CCDC196,
CCDC198, CCDC22, CCDC24, CCDC25, CCDC28A, CCDC28A-AS1, CCDC28B, CCDC3, CCDC30, CCDC32, CCDC33, CCDC34, CCDC38, CCDC40, CCDC47, CCDC51, CCDC57, CCDC59, CCDC6, CCDC66, CCDC69, CCDC7, CCDC71, CCDC71L, CCDC74A,
CCDC78, CCDC82, CCDC83, CCDC85C, CCDC86, CCDC87, CCDC88A, CCDC88B, CCDC88C, CCDC9, CCDC92, CCDC97, CCHCR1, CCM2, CCNA2, CCNB1, CCNB1IP1, CCNB2, CCNC, CCND3, CCNE1, CCNE2, CCNG2, CCNJ, CCNJL,
CCNK, CCNL1, CCNL2, CCNO, CCNT1, CCNY, CCP110, CCPG1, CCR2, CCR4, CCR7, CCRL2, CCS, CCSAP, CCSER2, CCT2, CCT4, CCT6B, CCT7, CCT8, CCZ1, CCZ1B, CD1A, CD1E, CD200R1L,
CD226, CD244, CD247, CD248, CD27, CD274, CD28, CD2AP, CD2BP2, CD300A, CD34, CD3D, CD3E, CD3G, CD4, CD40LG, CD48, CD52, CD53, CD55, CD59, CD6, CD63, CD69, CD7,
CD70, CD72, CD79A, CD80, CD81, CD82, CD84, CD96, CD99, CDADC1, CDAN1, CDC123, CDC14A, CDC16, CDC20, CDC23, CDC25A, CDC25C, CDC26, CDC27, CDC34, CDC37, CDC37L1, CDC42, CDC42BPA,
CDC42SE1, CDC42SE2, CDC45, CDC50A, CDC6, CDC7, CDC73, CDCA2, CDCA3, CDCA4, CDCA5, CDCA7L, CDCA8, CDH1, CDH15, CDH17, CDH4, CDHR2, CDHR3, CDIN1, CDIPT, CDK1, CDK10, CDK11A, CDK11B,
CDK13, CDK16, CDK17, CDK18, CDK2, CDK20, CDK2AP2, CDK4, CDK5, CDK5R1, CDK5R2, CDK5RAP1, CDK5RAP2, CDK5RAP3, CDK7, CDK8, CDKAL1, CDKL1, CDKL3, CDKN1B, CDKN2AIP, CDKN2C, CDNF, CDON, CDPF1,
CDR2L, CDS1, CDS2, CDYL, CEACAM21, CEBPA, CEBPE, CEBPG, CEBPZ, CECR2, CELF1, CELF2, CELF5, CELSR2, CEMIP2, CEMP1, CENATAC, CENPA, CENPBD1P, CENPC, CENPF, CENPH, CENPI, CENPK, CENPL,
CENPM, CENPO, CENPP, CENPQ, CENPS, CENPS-CORT, CENPT, CENPU, CENPV, CENPW, CENPX, CEP104, CEP112, CEP128, CEP131, CEP135, CEP152, CEP164, CEP170, CEP192, CEP20, CEP250, CEP290, CEP350, CEP41,
CEP43, CEP44, CEP55, CEP57, CEP63, CEP68, CEP70, CEP72, CEP78, CEP83, CEP85L, CEP89, CEP95, CEP97, CEPT1, CERCAM, CERK, CERS1, CERS4, CERS5, CERS6, CERT1, CES2, CETN2, CETN3,
CFAP119, CFAP184, CFAP20DC, CFAP210, CFAP251, CFAP263, CFAP276, CFAP298, CFAP298-TCP10L, CFAP410, CFAP418, CFAP52, CFAP54, CFAP58, CFAP61, CFAP73, CFAP92, CFAP96, CFAP97, CFAP99, CFDP1, CFL1, CFL2, CFLAR, CFTR,
CGN, CGRRF1, CHAC1, CHAC2, CHCHD1, CHCHD10, CHCHD2, CHCHD4, CHCHD6, CHCHD7, CHD1, CHD1L, CHD2, CHD4, CHD6, CHD7, CHD8, CHD9, CHEK1, CHERP, CHFR, CHGB, CHI3L2, CHIC2, CHID1,
CHIT1, CHKA, CHLSN, CHML, CHMP1A, CHMP1B, CHMP2A, CHMP2B, CHMP3, CHMP4A, CHMP4B, CHMP6, CHMP7, CHORDC1, CHP1, CHPF, CHPF2, CHPT1, CHRNA3, CHRNA5, CHRNA6, CHRNA7, CHRNB1, CHRNB4, CHRNE,
CHST10, CHST11, CHST14, CHSY1, CHTF18, CHTF8, CHUK, CIAO1, CIAO2B, CIAO3, CIB2, CIBAR1, CIC, CILK1, CILP, CINP, CIP2A, CIRBP, CIRSR, CISD1, CISD2, CISD3, CISH, CIT, CITED2,
CIZ1, CKAP2, CKAP2L, CKAP5, CKB, CKLF-CMTM1, CKS1B, CKS2, CLASP1, CLASP2, CLASRP, CLBA1, CLCA1, CLCC1, CLCN6, CLCN7, CLDN12, CLDN2, CLDN6, CLDND1, CLDND2, CLEC11A, CLEC12A, CLEC16A, CLEC2B,
CLGN, CLHC1, CLIC1, CLIC3, CLIC4, CLIP2, CLIP3, CLIP4, CLK2, CLK3, CLK4, CLN3, CLN8, CLNS1A, CLP1, CLPB, CLPP, CLPTM1, CLPTM1L, CLSTN1, CLSTN3, CLTA, CLTB, CLUH, CMAS,
CMC1, CMC2, CMC4, CMPK2, CMSS1, CMTM4, CMTM6, CMTM8, CMTR2, CNBD2, CNBP, CNDP2, CNEP1R1, CNGA3, CNIH1, CNIH2, CNIH3, CNIH4, CNN2, CNNM3, CNNM4, CNOT1, CNOT10, CNOT12, CNOT7,
CNOT8, CNP, CNPPD1, CNPY4, CNR2, CNST, CNTFR, CNTRL, CNTROB, COA1, COA4, COA5, COA6, COA8, COASY, COBLL1, COCH, COG1, COG2, COG3, COG4, COG5, COG6, COG7, COG8,
COIL, COL1A1, COL4A4, COL9A2, COLEC11, COLGALT1, COMMD1, COMMD10, COMMD2, COMMD3, COMMD3-BMI1, COMMD4, COMMD6, COMMD8, COMMD9, COMTD1, COP1, COPA, COPB1, COPB2, COPG1, COPS2, COPS3, COPS5, COPS6,
COPS7B, COPS9, COPZ1, COQ10A, COQ10B, COQ5, COQ6, COQ8A, COQ8B, CORO1A, CORO1B, CORO1C, CORO2A, CORO6, CORO7, CORO7-PAM16, COTL1, COX10, COX11, COX14, COX15, COX18, COX19, COX4I1, COX5A,
COX5B, COX6A1, COX6B1, COX6C, COX7A2, COX7A2L, COX7B, COX7C, COX8A, CPA3, CPD, CPEB1, CPEB2, CPEB4, CPLX1, CPNE1, CPNE5, CPNE7, CPOX, CPSF1, CPSF2, CPSF4, CPSF6, CPSF7, CPT1A,
CPT2, CPTP, CPVL, CPXM1, CR2, CRACDL, CRACR2A, CRADD, CRBN, CRCP, CREB1, CREB3, CREBBP, CREBL2, CREBRF, CREBZF, CREG1, CRELD1, CRELD2, CREM, CRHR1, CRIM1, CRIP1, CRIP2, CRIPT,
CRK, CRKL, CRLF1, CRLF2, CRLF3, CRLS1, CRNKL1, CROCC, CRTAP, CRTC1, CRTC3, CRY1, CRY2, CRYBB1, CRYGN, CRYGS, CRYL1, CRYZL1, CSDE1, CSE1L, CSGALNACT2, CSK, CSKMT, CSNK1D, CSNK1E,
CSNK1G1, CSNK1G2, CSNK1G3, CSNK2A2, CSPP1, CSRNP2, CSRP1, CST7, CSTB, CSTF1, CSTF2, CSTF3, CSTPP1, CTBP1, CTBS, CTC1, CTDNEP1, CTDP1, CTDSP1, CTDSPL2, CTIF, CTNNA2, CTNNB1, CTNNBIP1, CTNNBL1,
CTNS, CTPS1, CTR9, CTSA, CTSB, CTSC, CTSD, CTSG, CTSH, CTSV, CTSW, CTTN, CTU1, CTU2, CTXN1, CUEDC1, CUEDC2, CUL1, CUL3, CUL4B, CUL5, CUL7, CUL9, CUTC, CUX1,
CUX2, CWC15, CWC22, CWC25, CWC27, CWF19L1, CWF19L2, CXADR, CXCR1, CXCR3, CXCR4, CXCR6, CXorf38, CXXC1, CYB561A3, CYB561D1, CYB561D2, CYB5A, CYB5D2, CYB5R1, CYB5R3, CYB5R4, CYB5R5, CYBA, CYBC1,
CYC1, CYFIP2, CYLD, CYP1A1, CYP2E1, CYP2R1, CYP46A1, CYP4F12, CYP4F22, CYP4V2, CYREN, CYRIA, CYRIB, CYSLTR2, CYSTM1, CYTH1, CYTH3, CYTH4, CYTIP, CZIB, D2HGDH, DAAM1, DAB1, DAB2IP, DAD1,
DAGLA, DAGLB, DAO, DAP, DAPK3, DARS1, DARS2, DAZAP2, DBF4, DBF4B, DBI, DBN1, DBNDD1, DBNDD2, DBNL, DBP, DBR1, DBT, DCAF12, DCAF13, DCAF15, DCAF4, DCAF5, DCAF6, DCAF8,
DCAKD, DCK, DCLRE1A, DCLRE1B, DCLRE1C, DCP1A, DCP1B, DCPH1, DCPS, DCTD, DCTN1, DCTN3, DCTN4, DCTN5, DCTPP1, DCUN1D1, DCUN1D2, DCUN1D3, DCUN1D4, DCUN1D5, DCXR, DDA1, DDAH2, DDB1, DDB2,
DDHD1, DDI2, DDIAS, DDIT3, DDIT4, DDOST, DDRGK1, DDX1, DDX10, DDX11, DDX18, DDX19A, DDX23, DDX24, DDX25, DDX27, DDX28, DDX39B, DDX3X, DDX4, DDX41, DDX42, DDX46, DDX47, DDX5,
DDX51, DDX52, DDX54, DDX55, DDX56, DDX6, DEAF1, DECR1, DECR2, DEDD, DEDD2, DEF8, DEGS1, DEK, DENND10, DENND11, DENND1A, DENND1B, DENND1C, DENND2B, DENND4C, DENND5A, DENND5B, DENND6B, DEPDC1B,
DEPDC5, DEPP1, DEPTOR, DERA, DERL2, DERPC, DESI1, DET1, DEXI, DFFA, DFFB, DGAT1, DGAT2, DGCR2, DGCR6L, DGKA, DGKD, DGKE, DGKQ, DGKZ, DGLUCY, DGUOK, DHCR24, DHCR7, DHDDS,
DHODH, DHPS, DHRS1, DHRS11, DHRS13, DHRS4, DHRS4L2, DHRS7, DHRS7B, DHRSX, DHTKD1, DHX16, DHX29, DHX30, DHX33, DHX34, DHX36, DHX37, DHX40, DHX58, DHX8, DHX9, DIABLO, DIAPH1, DIAPH3,
DICER1, DIDO1, DIMT1, DIP2A, DIP2B, DIPK1A, DIPK1B, DIS3, DIS3L2, DISC1, DISP2, DISP3, DIXDC1, DKC1, DLC1, DLD, DLEC1, DLEU1, DLG1, DLG2, DLG4, DLGAP4, DLST, DLX2, DLX4,
DMAC2L, DMAP1, DMGDH, DMPK, DMTF1, DMWD, DMXL2, DNA2, DNAAF11, DNAAF19, DNAAF3, DNAAF5, DNAAF8, DNAAF9, DNAH10, DNAH17, DNAH7, DNAI1, DNAI4, DNAI7, DNAJA1, DNAJA2, DNAJA3, DNAJB1, DNAJB11,
DNAJB12, DNAJB2, DNAJB8, DNAJB9, DNAJC1, DNAJC11, DNAJC13, DNAJC14, DNAJC16, DNAJC18, DNAJC19, DNAJC2, DNAJC21, DNAJC24, DNAJC25, DNAJC25-GNG10, DNAJC27, DNAJC30, DNAJC5, DNAJC6, DNAJC7, DNAJC8, DNASE1, DNASE2, DNER,
DNM1, DNM1L, DNMBP, DNMT3A, DNMT3B, DNPEP, DNPH1, DNTTIP1, DNTTIP2, DOC2A, DOCK10, DOCK11, DOCK2, DOCK3, DOCK4, DOCK5, DOCK9, DOHH, DOK1, DOK2, DOLK, DONSON, DOP1A, DORIP1, DOT1L,
DPAGT1, DPEP1, DPEP2, DPF1, DPF2, DPF3, DPH1, DPH2, DPH3, DPH5, DPH7, DPM1, DPM2, DPM3, DPP10, DPP3, DPP7, DPP8, DPP9, DPY19L1, DPY19L3, DPY19L4, DPYD, DPYSL2, DPYSL4,
DR1, DRAM2, DRAP1, DRC10, DRC11L, DRC12, DRC2, DRC3, DRC4, DRC7, DRC9, DRG1, DRG2, DROSHA, DSCAML1, DSCC1, DSE, DSG2, DSN1, DTD1, DTHD1, DTNB, DTNBP1, DTWD1, DTX1,
DUS1L, DUS2, DUS4L, DUSP1, DUSP10, DUSP11, DUSP16, DUSP18, DUSP2, DUSP22, DUSP3, DUSP5, DUSP6, DUSP7, DUT, DVL1, DVL2, DVL3, DYM, DYNC1H1, DYNC1LI1, DYNC1LI2, DYNC2H1, DYNC2I1, DYNC2I2,
DYNLL1, DYNLL2, DYNLRB1, DYNLT1, DYNLT2, DYNLT2B, DYRK1A, DYRK3, DYRK4, DZANK1, DZIP3, E2F2, E2F3, E2F4, E2F5, E2F6, E2F8, EAF1, EAF2, EAPP, EARS2, EBAG9, EBF1, EBPL, ECD,
ECE1, ECE2, ECH1, ECHDC1, ECI2, ECRG4, ECT2, EDC3, EDC4, EDEM1, EDEM2, EDF1, EDRF1, EEA1, EED, EEF1A1, EEF1AKMT1, EEF1AKMT3, EEF1AKMT4, EEF1AKMT4-ECE2, EEF1D, EEF2K, EEF2KMT, EEFSEC, EEIG2,
EEPD1, EFCAB11, EFCAB14, EFCAB6, EFCAB7, EFEMP2, EFHC1, EFHD1, EFL1, EFNA1, EFNA3, EFNA4, EFTUD2, EGLN2, EGLN3, EHBP1L1, EHF, EHMT2, EI24, EID1, EID2B, EIF1, EIF1AD, EIF1AX, EIF1B,
EIF2AK1, EIF2AK3, EIF2AK4, EIF2B1, EIF2B2, EIF2B3, EIF2B4, EIF2B5, EIF2D, EIF2S1, EIF2S2, EIF2S3, EIF3A, EIF3B, EIF3D, EIF3F, EIF3G, EIF3H, EIF3I, EIF3J, EIF3K, EIF3L, EIF3M, EIF4A1, EIF4A2,
EIF4B, EIF4E, EIF4EBP2, EIF4ENIF1, EIF4G2, EIF4G3, EIF5, EIF5A, EIF5B, EIPR1, ELAC2, ELAPOR1, ELAPOR2, ELAVL1, ELF1, ELF2, ELK3, ELK4, ELL, ELL3, ELMO1, ELMO2, ELOA, ELOB, ELOC,
ELOF1, ELOVL1, ELOVL5, ELP2, ELP3, ELP4, ELP5, EMC1, EMC10, EMC3, EMC4, EMC6, EMC7, EMC8, EMCN, EMD, EME1, EME2, EMG1, EMID1, EML2, EML4, EML5, EML6, EMP1,
EMP3, EMSY, EMX1, ENAH, ENC1, ENDOD1, ENDOG, ENDOV, ENGASE, ENKUR, ENO3, ENOSF1, ENPP2, ENPP4, ENTPD4, ENTPD5, ENTPD6, ENTR1, ENTREP3, EOLA1, EOLA2, EOMES, EP400P1, EPB41L1, EPB41L2,
EPB41L4B, EPB41L5, EPC1, EPC2, EPDR1, EPG5, EPHB3, EPHB6, EPHX1, EPN1, EPN2, EPOR, EPRS1, EPS15, EPS15L1, EPS8, EPS8L1, EPS8L2, EPSTI1, ERAP2, ERBIN, ERCC1, ERCC2, ERCC3, ERCC4,
ERCC5, ERCC6, ERCC6L, ERCC6L2, ERCC8, ERF, ERFE, ERG, ERG28, ERGIC1, ERGIC2, ERGIC3, ERI2, ERI3, ERICH1, ERICH6, ERLEC1, ERLIN1, ERLIN2, ERMAP, ERMARD, ERMP1, ERN1, ERO1B, ERV3-1,
ERVFRD-1, ESCO1, ESF1, ESM1, ESPL1, ESR2, ESRRA, ESS2, ESYT1, ESYT3, ETF1, ETFA, ETFB, ETFBKMT, ETFDH, ETFRF1, ETHE1, ETNK1, ETNK2, ETS1, ETS2, ETV2, ETV4, ETV5, EVA1B,
EVA1C, EVI2A, EVI5L, EVL, EXD1, EXO5, EXOC2, EXOC3, EXOC4, EXOC5, EXOC6, EXOC6B, EXOC7, EXOC8, EXOG, EXOSC1, EXOSC10, EXOSC2, EXOSC3, EXOSC5, EXOSC6, EXOSC7, EXOSC8, EXOSC9, EXPH5,
EXT2, EXTL2, EXTL3, EYA3, EZH1, EZH2, EZR, F12, F2RL3, F3, FA2H, FAAP100, FAAP20, FAAP24, FABP5, FADD, FADS1, FADS2, FADS3, FAF1, FAH, FAHD2A, FAM107B, FAM110A, FAM110C,
FAM111A, FAM114A2, FAM117A, FAM120AOS, FAM120C, FAM124A, FAM133B, FAM135A, FAM13A, FAM13B, FAM149B1, FAM161A, FAM162A, FAM168A, FAM168B, FAM169A, FAM171A1, FAM171A2, FAM171B, FAM174A, FAM174C, FAM177A1, FAM178B, FAM182B, FAM185A,
FAM187A, FAM193A, FAM193B, FAM199X, FAM204A, FAM217B, FAM219A, FAM220A, FAM221B, FAM222A, FAM222B, FAM227A, FAM227B, FAM228B, FAM229B, FAM234A, FAM234B, FAM241A, FAM241B, FAM24B, FAM32A, FAM3A, FAM3C, FAM47E, FAM50A,
FAM53B, FAM53C, FAM76A, FAM76B, FAM78A, FAM81A, FAM86C1P, FAM89A, FAM8A1, FAM91A1, FANCA, FANCB, FANCC, FANCD2, FANCE, FANCG, FANCI, FANCL, FANCM, FAR1, FAR2, FARP2, FARSA, FARSB, FAS,
FASN, FASTK, FASTKD2, FASTKD3, FASTKD4, FASTKD5, FAT1, FAU, FBF1, FBH1, FBL, FBLIM1, FBLN2, FBRS, FBRSL1, FBXL14, FBXL16, FBXL17, FBXL18, FBXL19, FBXL2, FBXL20, FBXL3, FBXL4, FBXL5,
FBXL6, FBXL8, FBXL9P, FBXO11, FBXO15, FBXO16, FBXO21, FBXO22, FBXO25, FBXO28, FBXO3, FBXO30, FBXO32, FBXO38, FBXO4, FBXO41, FBXO42, FBXO45, FBXO46, FBXO48, FBXO8, FBXO9, FBXW11, FBXW2, FBXW5,
FBXW9, FCF1, FCGRT, FCHO1, FCHSD2, FCMR, FCRL6, FCSK, FDFT1, FDX2, FECH, FEM1A, FEM1B, FEM1C, FEN1, FER, FERMT2, FERMT3, FES, FEZ2, FGD3, FGD4, FGD6, FGF17, FGF7,
FGF9, FGFR1, FGFR1OP2, FGFR3, FGGY, FGL2, FH, FHIP1A, FHIP2A, FHIP2B, FHIT, FHL1, FHL2, FHL3, FHOD1, FHOD3, FIBP, FICD, FIG4, FIGNL1, FIP1L1, FIRRM, FIS1, FITM2, FKBP10,
FKBP14, FKBP1A, FKBP1B, FKBP3, FKBP4, FKBP5, FKBP8, FKBPL, FKRP, FKTN, FLAD1, FLI1, FLII, FLNA, FLNB, FLOT1, FLOT2, FLT1, FLT3, FLT3LG, FLVCR1, FLYWCH2, FMC1, FMNL3, FMR1,
FN3KRP, FNBP1, FNBP1L, FNDC11, FNDC3A, FNDC5, FNIP1, FNTA, FOS, FOSB, FOXJ1, FOXJ3, FOXK1, FOXK2, FOXM1, FOXN3, FOXO1, FOXO4, FOXO6, FOXP1, FOXP4, FOXRED1, FOXRED2, FPGS, FPR1,
FRA10AC1, FRAS1, FRAT1, FRAT2, FREM3, FRG1, FRMD4B, FRMD5, FRMD8, FRMPD1, FRMPD4, FRRS1, FRS2, FRS3, FSAF1, FSCN1, FSIP1, FTH1, FTL, FTO, FUBP3, FUCA1, FUOM, FUT8, FXN,
FXR1, FXR2, FXYD2, FXYD5, FYB1, FYN, FYRD1, FYTTD1, FZD1, FZD2, FZD3, FZD7, FZR1, G2E3, G3BP1, G3BP2, G6PC3, G6PD, GAA, GAB2, GABARAP, GABARAPL1, GABBR1, GABPB1, GABPB2,
GABRB3, GAD1, GAD2, GADD45A, GADD45B, GADD45GIP1, GAK, GALE, GALK1, GALK2, GALNT10, GALNT11, GALNT12, GALNT3, GALNT4, GALNT6, GALNT7, GALNT8, GALT, GAMT, GAN, GANAB, GAPDH, GAPVD1, GAREM1,
GARIN5A, GARNL3, GARRE1, GARS1, GART, GAS2L1, GAS7, GATA3, GATAD2A, GATAD2B, GATB, GATC, GATM, GBA1, GBA2, GBP3, GCA, GCAT, GCC1, GCC2, GCDH, GCH1, GCHFR, GCLC, GCLM,
GCN1, GCNT1, GCSAM, GCSAML, GDAP1, GDAP2, GDE1, GDF1, GDF5, GDF9, GDI1, GDI2, GDPD5, GEMIN2, GEMIN4, GEMIN6, GEMIN7, GEMIN8, GEN1, GET1, GET4, GFAP, GFER, GFI1B, GFM1,
GFM2, GFOD1, GFOD2, GFUS, GGA3, GGACT, GGCX, GGH, GGNBP2, GGT1, GGT7, GHDC, GHITM, GID8, GIGYF2, GIMAP1, GIMAP1-GIMAP5, GIMAP7, GIN1, GINM1, GINS1, GINS2, GINS4, GIPC1, GIPR,
GIT1, GIT2, GJA3, GJC1, GK, GK5, GKAP1, GLB1, GLB1L, GLCE, GLDC, GLE1, GLI1, GLI4, GLIPR2, GLMN, GLMP, GLOD4, GLRX, GLRX3, GLS, GLT8D1, GLT8D2, GLTP, GLUL,
GLYCTK, GLYR1, GM2A, GMDS, GMEB1, GMFB, GMFG, GMPPA, GMPR2, GNA12, GNA13, GNAI2, GNAI3, GNAL, GNAO1, GNAQ, GNAS, GNAT2, GNB1, GNB1L, GNB2, GNB5, GNE, GNG2, GNG5,
GNG7, GNGT2, GNL1, GNL2, GNL3, GNPAT, GNPDA1, GNPDA2, GNPTAB, GNPTG, GNS, GOLGA1, GOLGA3, GOLGA4, GOLGA5, GOLGA7, GOLGA7B, GOLGA8B, GOLM1, GOLM2, GOLPH3, GOLPH3L, GOLT1B, GON4L, GON7,
GOPC, GORASP2, GOSR1, GOT1, GOT2, GPAA1, GPALPP1, GPAM, GPATCH2, GPATCH2L, GPATCH3, GPBP1, GPBP1L1, GPC5, GPCPD1, GPD1L, GPHN, GPHRA, GPHRB, GPN1, GPN2, GPN3, GPNMB, GPR107, GPR132,
GPR137, GPR137B, GPR137C, GPR146, GPR148, GPR153, GPR155, GPR158, GPR160, GPR171, GPR180, GPR183, GPR21, GPR3, GPR63, GPR65, GPR68, GPR84, GPRIN1, GPS1, GPS2, GPSM1, GPSM2, GPSM3, GPX1,
GPX4, GRAMD1A, GRAMD1C, GRAMD4, GRAP2, GRB2, GRHL3, GRID2IP, GRINA, GRK3, GRK4, GRK5, GRK6, GRM4, GRN, GRPEL1, GRPEL2, GRSF1, GRWD1, GSC, GSDMA, GSDMD, GSDME, GSE1, GSK3B
